Gene set: HP_MILD_INTELLECTUAL_DISABILITY
Species: Homo sapiens
Database: MSigDB 2026.2.Hs, Human Phenotype Ontology
Description: Mild intellectual disability. Mild intellectual disability (ID) is defined as a type of ID characterized by mildly sub-average adaptive functioning and intellectual functioning, with an intelligence quotient (IQ) the range of 50-69. [https://orcid.org/0000-0002-0736-9199]
Exact source: HP:0001256

Members (411):
HEPACAM CHRNA7 EP300 PCDH19 THOC2 ZC4H2 H19 CTDP1 SFXN4 PIK3R1 HMGCL MYT1L MTRFR KIF1C ANK3 AMFR ATL1 HIRA BAIAP2 FGD1 POLR3A L1CAM ADAMTSL2 VRK1 PYCR1
CLCN4 ATP2A2 NIT1 GTPBP3 KIF11 CSTB CAMTA1 ERCC8 SPEG DNMT3A PRRT2 CACHD1 DCC KCNQ1OT1 GLI3 BRWD3 MT-TL1 ZNF462 HSD17B4 NARS2 MT-TL2 TRIO TAF4 MIA3 MCM3AP
TTC19 NUP54 TFAP2B GON4L AASS SKIC2 WDR48 PITRM1 CABP4 PQBP1 CDKL5 BLM APC2 KCNJ8 RNU4ATAC HINT1 UBR5 SLC2A1 KDM6A NDN DAG1 POMK CCT3 NSD1 PPP2R3C
HNRNPC JMJD1C LTBP2 DEPDC5 ATP13A2 PIEZO2 RSPRY1 SMPD1 ASCC3 GRIK2 PLP1 DARS1 SPART DAP3 EMC10 TAF13 FLVCR1 DONSON RNF135 ALG1 NR4A2 AMER1 DLK1 GINS3 CDK6
DCDC2 IGF2 GBA2 GPSM2 TBK1 BBS10 OCA2 FKRP ZFX FAT4 DYM ATP9A SDCCAG8 SEC24C SMC1A SRPX2 NLGN4X PTPN11 FDXR EXT2 C12orf57 CEP57 TBC1D2B BBS5 RAD51
FGFR2 UBE3A POGZ AFG3L2 MAU2 MEG3 RECQL4 SCN8A ANO10 BRF1 FLNA CHRNA4 ZFR NOTCH3 SUFU SELENOI AP3B1 PTEN YY1 DCAF17 NDP KLHL20 SRRM2 GP1BB ZMYND11
MT-ATP6 SLC12A6 TFAP2A KDM2B ZMYM2 MECOM ALX4 HMGA2 LRRC7 B4GALNT1 EDC3 HCN4 DPYD RARS1 IGF1 SLC18A2 SH2B1 BRAF AP1S2 UNC13A DNAJC19 MAN1B1 SPRED2 MT-TN TRIM37
ERCC6 MGP RC3H1 RTN4IP1 NUP62 PNPLA2 SLC29A3 SOX3 TSPOAP1 FLCN PAFAH1B1 PIK3CA GRIN1 WDR11 PSMB8 RBPJ KCNT1 CHRNA2 SCO2 ERMARD MID1 AGL RUBCN HDAC6 RAB3GAP2
DMD BMPR1A GNPTG MAP3K7 GATA4 POLR3B POLA1 MAGEL2 NTN1 SPTBN2 FOXP1 RPS6KC1 GRIA3 BSCL2 APC UFD1 VPS13D AP5Z1 OTX2 RYR1 GNE CTNNB1 HPD TIMM8A SIN3A
MPV17 TKT MYCN ADAMTS17 TBC1D7 NF1 BPTF SLC25A4 POU4F1 GABBR2 PEX11B MECP2 MSMO1 ACTB MAN2B1 SRPK3 EIF4A2 MT-TS1 ABCC9 PHF8 NONO FGF14 GPAA1 ZSCAN10 ACAT1
VPS16 ADAR ORC1 TBX1 NFE2L2 MLC1 EXOSC2 HPRT1 NSDHL SETD1B METTL23 WAC POU3F4 ARPC4 NAA60 TSPAN12 COMT GALT FBN1 GLIS3 TCF20 SGSM3 SNRPN PEX10 GMPPB
HEATR3 KICS2 SARDH ALAD GLRA2 POMT2 MTSS2 ATP6AP1 EIF2B4 ZNF408 NFIX MARS2 SLC25A24 THG1L DNAJC3 KLC4 INPP5E ERCC4 SRP54 CHRNB2 RTL1 CPAP POMGNT1 ABCA2 TMEM63C
SOX11 KCNC3 STAC3 RAB3A PRPS1 CRBN FREM1 DYRK1A CARS1 BIN1 SPG11 DNAL4 SCYL1 SRCAP CD274 POMT1 ARX ACVR1 TTN SYN1 LEMD3 NGF NTNG1 SRY CSTF2
AHDC1 RAI1 COG1 INTS11 TH RPS6KA3 TAC3 KMT2D LGI1 PAN2 NAV3 CRH SKOR2 PGAP1 MARS1 DST SMS MTHFD1 MSTO1 KDM6B COG5 SIN3B SKIC3 PSMD12 EZH2
UPF3B BCOR GDI1 TBC1D24 CDH11 PGAP2 GORAB RREB1 RAF1 LEF1 FIBP CPLX1 DNAJC21 ARVCF ARID1B YWHAZ SLC25A36 MCCC1 MASP1 NTRK1 RBSN SHH MMADHC PDSS1 TCP1
KMT2B JAG2 CWF19L1 ATP6V0C CUL3 DNAJC12 SBDS CHD8 ZNF341 ACP5 CA8 DSTYK NAGA ITPR1 JAG1 GTF3C3 PCNA IFT140 EYA1 FZD4 LRP5 PNPLA6 RAP1B GLB1 RNU5B-1
FMR1 SLC35A3 ADAMTS10 GTF2H4 NKX2-1 DHX9 PRMT7 RCBTB1 KLF13 RAB39B DLAT
